Organism: Homo sapiens
Source: ChEA3 tissue library, osteoblast
Content: genes co-expressed with the factor in samples of this tissue

Co-expressed genes (300):
UBN2, GOLM2, TAF1, KRIT1, MIA3, BRD10, SOS1, ZKSCAN8, MON2, TRAPPC11, RNF103, SH3YL1, NAPEPLD, BRAF, ZNF84, ARID4B, FBN1, MPDZ, BCLAF3, CLCC1, ARB2A, GPBP1L1, MMAA, PLEKHM3, LONP2,
ZNF234, TMEM106B, RALGAPB, KMT2E, ASH1L, C6orf89, ZC3H11A, ZNF248, PEAK1, RCOR3, ZNF615, LCA5, ZNF329, DOP1A, NSD3, TMEM184C, TMEM248, ZNF181, EIF4G3, TRIM4, ZNF224, TOR1AIP1, NCOA2, ZNF12, ZNF623,
KIDINS220, BBX, PRKAR1A, ZBTB1, SEL1L, TTC14, TMCC1, POLI, ZMAT3, CLDN18, TMEM260, GTF2I, ZNF75D, BPTF, PFN1P2, ZNF160, TTBK2, HECTD4, PPM1A, KIAA0232, CARF, ATOSA, DSTYK, DCAF5, WNK1,
TRAM1, KLHL27, ATP11B, AKAP11, FEM1B, ULK2, SAMD8, KMT2C, HCFC2, PHKB, FAM8A1, NAALADL2, GCC2, BMPR2, HGSNAT, KLHL36, ANKIB1, SPPL2A, DMTF1, NF1, RNPC3, SCAF11, UBR2, TBCEL, CPD,
PCYOX1, ARNT, CMTR2, SNX19, RNF170, TMED10, FKBP9, ZFYVE9, GLG1, KCTD18, ZNF780B, TJP1, RP11-632K20.7, IFT80, RRAGB, TUT4, ATRN, INPP4A, EEA1, TM9SF2, TRIM13, VWA8, ADD3, DCAF10, ZFC3H1,
SENP6, CEP126, FYRD1, TNKS, YTHDF3, LATS1, DNAJC16, ZNF638, TEP1, CATSPERE, ZNF621, NFAT5, ZNF737, RBM33, BICRAL, HEATR5A, PHC3, ZNF846, SERINC3, MKLN1, HECTD1, GOLGB1, IFNAR1, FNDC3B, ZNF225,
PTPN21, CEPT1, LPGAT1, ZBTB11, WDFY3, TASOR, ARID4A, CASD1, LRRC37A16P, TTC17, EPS15, TP53BP1, ZNF528, PTPRM, MED23, FCHSD2, CDC42BPA, NBR1, CACNA1C, VPS13B, ZNF605, RNF139, FGF14, SUDS3, SS18,
UBXN2B, COG3, NBPF12, ZNF135, ZNF800, MAN1A2, ZNF570, PSEN1, ATXN7, KIRREL1, TMEM47, CTSO, BIVM, ZNF655, UBE4A, PLGLB1, VPS36, HYCC2, SLC38A2, SP1, GABPA, CCDC80, MAP1A, ZNF197, TBC1D5,
JMY, WDR26, AGO4, ZNF354C, RAB30, ARHGAP5, FBXW2, FAT4, TBC1D19, KIAA0753, ZNF441, ZNF529, SOS2, ITSN2, RNF146, USP40, CLIP4, CDK13, RALGAPA1, ITFG1, USP34, FBXO11, HELZ, ZNF708, WDR11,
EXOC6B, VGLL3, SPIN3, TP53INP1, BMS1P1, EFR3A, GPR135, ZNF33A, GPATCH2L, N4BP2L2, GLS, SIPA1L1, DCAF17, ZNF841, SNX13, FNBP4, EDEM3, TTC3, SPG11, LRCH3, KIF3A, MARF1, ARHGEF12, CCPG1, CIPC,
TK2, RAB11FIP1P1, HSPG2, SCYL3, ACOX2, ZNF91, ARHGEF10, LRRC27, ZFP90, ZYG11B, SERINC1, GATAD1, SLC30A4, SETX, GALNT11, TBCK, LMF1, DNAJB14, FAM13B, GSK3B, IQSEC1, GON4L, MAP9, XPR1, PCNX1,
SERAC1, RNASEL, KLHDC1, ZNF148, ARHGAP32, DNAJC10, AASDH, USP48, ZNF81, UBE2Q2P1, ZNF566, RUFY3, FBXO3, ZNF449, ELK4, ESYT2, ZNF10, CTD-2623N2.3, TMEM168, ZMYM5, MRPS31P5, LRRC37A3, INO80D, PRMT2, FBXL4

Transcription factor: ZKSCAN1 (zinc finger with KRAB and SCAN domains 1)
